negative regulation of interleukin-10 production
Bos taurus, Gene Ontology annotations

Any process that stops, prevents, or reduces the frequency, rate, or extent of interleukin-10 production.

Identifier: GO:0032693
Synonyms: down regulation of interleukin-10 production; down-regulation of interleukin-10 production; downregulation of interleukin-10 production; negative regulation of IL-10 production
Parent terms: is a negative regulation of cytokine production; is a regulation of interleukin-10 production
Regulates: negatively regulates interleukin-10 production
Aspect: biological process
Evidence codes: IEA electronic annotation

Genes annotated directly: involved in, IEA (12):
- AGER (advanced glycosylation end-product specific receptor)
- CD274 (CD274 molecule)
- DLL1 (delta like canonical Notch ligand 1)
- FOXP3 (forkhead box P3)
- IL12B (interleukin 12B)
- IL23A (interleukin 23 subunit alpha)
- IL23R (interleukin 23 receptor)
- PDCD1LG2 (programmed cell death 1 ligand 2)
- THBS1 (thrombospondin 1)
- TNFRSF21 (TNF receptor superfamily member 21)
- TRIB2 (tribbles pseudokinase 2)
- VSIR (V-set immunoregulatory receptor)
